microRNA set: GO0008656 cysteine type endopeptidase activator activity involved in apoptotic process
Species: Rattus norvegicus
Database: miEAA, miRWalk GO mature

microRNAs (2):
- rno-miR-221-3p
- rno-miR-222-3p
